Organism: Homo sapiens
Source: Enrichr library Rare Diseases AutoRIF ARCHS4 Predictions
Set type: genes associated with a disease
Resource: https://amp.pharm.mssm.edu/geneshot/

Genes (200):
PNLIPRP3 CRYBG2 KRT1 CD9 CNOT12 LCE6A LIMA1 PLA2G2F LYPD3 S100A14 LAMB3 PTPRK DSC3 ITPKC HDLBP SEC61A1 MAP3K6 SACK1G GIPC1 NDRG1 FLG2 KPLCE TP63 ALOX12B IVL
GJB3 CDH3 TNS4 CDC42BPB ASPRV1 BPIFC KRT75 PI3 SDC4 MYO1B KRTDAP NECTIN1 CEP170B DSP RARG ESRP2 LCE2C A2ML1 FLNB DMKN CDH1 CALML5 PPL SERPINB5 PLA2G4F
SERPINB13 KLK5 CBLC PGLYRP4 ITPR3 MICALL1 S100A7 FOXN1 SFN LAD1 HR GPR87 CTNND1 LY6D DUOXA1 NIBAN2 MINK1 SBSN NFE2L1 LCE1C CLTB CAPN1 STK24 SPRR1A COL7A1
BNC1 KRT16 CASP14 AQP3 ALS2CL IFFO2 KRT6A TRIM29 NECTIN4 SPRR2A TMEM63B SPRR2G TGM1 YAP1 ANXA8L1 KRT5 JUP PGLYRP3 KRT77 DSG3 PROM2 SPRR2E LSR PLCH2 F11R
SLURP1 CLCA2 CDSN KRT14 COL17A1 LCE1F PTHLH GJB5 FGFBP1 PPP1R13L POF1B SNX33 C1orf116 ANXA8 IL36RN KPRP EPS8L1 CWH43 FZD6 KRT6B LGALS7B LCE2D KRT2 WFDC5 LAMC2
ALDH3B2 EHF KLF5 SDC1 AHNAK2 DSC1 PTPRF EPS8L2 KRT10 PKP3 KRT17 NCCRP1 GJB2 PKP1 ESRP1 ACTN4 SPRR1B SERPINA12 CDC42BPG NHSL3 ABCA12 SERINC2 KCTD11 ITGA6 ALOXE3
SACK1H CST6 SCEL LCE1A EIF4G1 IL20RB IL37 SERPINB12 LCE1B ZDHHC5 LORICRIN FAT2 SEMA3F PSAPL1 GJB6 SPRR2D DSC2 LCE2B CERS3 CLDN1 KRT15 CAPNS2 PERP GJB4 GRHL3
ARHGEF5 FLG RAB25 EVPL LAMA3 RAD23B CSTA SACK1B ADGRF4 HAS3 KLK7 CALML3 LY6G6C RP1-20N18.10 KRT6C TJP2 TACSTD2 IRF6 ZNF750 SPINK5 DSG1 SACK1C LGALS7 FERMT1 SPINT1

Gene list: Hay-Wells syndrome
